abscisic acid metabolic process
Arabidopsis thaliana, Gene Ontology annotations

The chemical reactions and pathways involving abscisic acid, 5-(1-hydroxy-2,6,6,trimethyl-4-oxocyclohex-2-en-1-y1)-3-methylpenta-2,4-dienoic acid.

Identifier: GO:0009687
Synonyms: abscisic acid metabolism
Parent terms: is a sesquiterpenoid metabolic process; is a monocarboxylic acid metabolic process; is a olefinic compound metabolic process; is a tertiary alcohol metabolic process
Child terms with annotated genes: abscisic acid biosynthetic process (10); abscisic acid catabolic process (7)
Aspect: biological process
Evidence codes: IBA biological aspect of ancestor; IDA direct assay; IMP mutant phenotype

Genes annotated directly (6):
- BGLU18 (beta glucosidase 18): acts upstream of or within, IDA PMID:16990135
- CYP707A1 (cytochrome P450, family 707, subfamily A, polypeptide 1): acts upstream of or within, IMP PMID:16543410 | involved in, IBA
- CYP707A2 (cytochrome P450, family 707, subfamily A, polypeptide 2): acts upstream of or within, IMP PMID:16543410 | involved in, IBA
- PHYB (phytochrome B): acts upstream of or within, IMP PMID:17010113
- UGT71C5 (UDP-glucosyl transferase 71C5): acts upstream of or within, IDA PMID:25713337 | involved in, IBA
- XERICO (RING/U-box superfamily protein): acts upstream of or within, IMP PMID:17933900

Genes annotated directly: involved in, IBA (8):
- UGT71D1 (UDP-glucosyl transferase 71D1)
- CYP707A3 (cytochrome P450, family 707, subfamily A, polypeptide 3)
- UGT71C3 (UDP-glucosyl transferase 71C3)
- UGT71C2 (UDP-glucosyl transferase 71C2)
- AT4G36770 (UDP-Glycosyltransferase superfamily protein)
- UGT71C1 (UDP-glucosyl transferase 71C1)
- UGT71C4 (UDP-glucosyl transferase 71C4)
- AT2G29710 (UDP-Glycosyltransferase superfamily protein)

Further genes annotated to more specific terms (14):
NCED6 ABA3 UGT71B6 ABA4 NCED5 NCED2 CYP707A4 ABA1 ABA2 REF6 AT5G11240 NCED3 NCED9 AAO3
